propofol
Homo sapiens, DSigDB

Evidence: PubChem bioassay activity

Targets (2):
- CYP1A2 (cytochrome P450 family 1 subfamily A member 2)
- GLS (glutaminase): Potency 4.4668 uM
